DNA double-strand break processing
Bos taurus, Gene Ontology annotations

The 5' to 3' exonucleolytic resection of the DNA at the site of the break to form a 3' single-strand DNA overhang.

Identifier: GO:0000729
Parent terms: is a DNA metabolic process; part of double-strand break repair
Child terms with annotated genes: meiotic DNA double-strand break processing (1); DNA double-strand break processing involved in repair via single-strand annealing (5)
Aspect: biological process
Evidence codes: IBA biological aspect of ancestor; IEA electronic annotation; ISS sequence or structural similarity

Genes annotated directly (2):
- DNA2 (DNA replication helicase/nuclease 2): involved in, IEA; ISS
- SMARCAD1 (SWI/SNF-related, matrix-associated actin-dependent regulator of chromatin, subfamily a, containing DEAD/H box 1): involved in, ISS; IBA

Genes annotated directly: involved in, IEA (4):
BLM EXD2 NBN RAD50

Further genes annotated to more specific terms (6):
- C10H14orf39 (chromosome 10 C14orf39 homolog)
- HELQ (helicase, POLQ like)
- RAD52 (RAD52 homolog, DNA repair protein)
- RBBP8 (RB binding protein 8, endonuclease)
- RNF138 (ring finger protein 138)
- SLX4 (SLX4 structure-specific endonuclease subunit)
